Organism: Homo sapiens
Source: ChEA3 tissue library, lymphatic
Content: genes co-expressed with the factor in samples of this tissue

Co-expressed genes (300):
ZKSCAN3, MEIOC, PCDHGA8, PPP5D1P, CYP20A1, SPINK9, CFAP97D1, PCDHA9, ZNF674, RP11-503N18.5, ZNF568, NOS1, CFAP107, C9orf85, RP11-365F18.3, RPS6P20, CTB-159G17.3, ZNF660, RAD51B, RBM22P2, MOG, AL353898.1, LRRC57, RHBG, MRPS17P1,
SAG, RP11-382D8.5, AC016712.1, POU5F1B, DDX50P1, RP11-307A17.2, ZNF396, MTFMT, RP11-454F8.2, C17orf75, RP5-859M6.1, MED17, TERB1, TYW5, KIN, C4orf36, RP11-333E13.4, RP11-362F19.2, RP11-809N15.3, HAP1, ZNF527, AC012454.4, UBXN2A, ZNF268, HMGB1P39,
RP11-111M22.2, ZNF285, ZNF669, PDE12, RP11-270M14.1, AQP6, L2HGDH, PSMD10P2, ZNF790, TRIM59, ZNF329, CRPPA, RP11-12J10.3, PCDHGA6, ZNF793, KCNA7, RP11-449H3.3, OR13I1P, TMEM78, ZNF90P1, LYRM7, CENPC, PMCHL1, CCDC158, ZNF714,
HYPK, SLC28A2, ACBD7, RPL29P25, GPALPP1, ZNF570, PCDHB1, MTND2P12, PCDHA10, BEND2, MS4A10, ZNF100, RPLP0P2, ZNF585A, PDE6A, HSP90AB7P, FBXO36, MARCKSL1P2, RP11-586D19.1, FRRS1L, RNFT2, LRTOMT, RP11-346I3.2, KCNRG, PRR23C,
IZUMO1, MTND4P30, ZNF233, ETF1P2, ZNF430, RP11-566K19.12, SLC60A2, CACNG8, SLC3A1, CYP4F8, IGHVII-28-2, BSND, EIF3EP2, RAD54L2, C2CD3, F2RL2, ZNF546, ZNF407, SLC35E3, RP5-1000K24.2, CNOT4, RBM28, LDHBP1, IAPP, ZNF626,
SLC25A21, SANBR, PPIAL4G, RP11-229P13.2, MOGAT3, RP11-2J18.1, SHC1P2, IGHVII-30-43, ATP1B4, NANOG, RP13-93L13.2, RP11-339B9.1, WDR17, RP11-44M6.3, ZDHHC24, ZNF506, KIF6, RHD, ZNF7, FOXL2NB, YWHAQP5, ZNF708, AC010886.2, CTD-2542C24.2, NME6,
PCDHGA5, ZNF66, ZNF726, XAGE5, NWD1, LINC02898, AC008850.3, CA6, P2RX5-TAX1BP3, CDHR4, GSDMA, KCNN1, PLA2G2C, CEP97, AC005281.1, TRMT10B, IARS2P1, ARSK, GPR12, CIBAR1P2, RPL21P135, AC110926.4, GMEB1, TCEANC2, FAM221A,
ACTG1P9, AC073065.3, KLC3, CCDC122, RIPPLY3, BPTF, MGAT4C, MBD5, CLEC3A, ZNF713, FBXL2, RPS2P45, C2orf81, BNIP3P37, CCDC144CP, PCDHA4, RP11-59H7.1, XPNPEP3, BORCS8, RP11-473P24.2, ARID4B, TMEM68, RP11-102M11.1, RSBN1, CEP135,
ZNF281, RPS20P22, RP11-44D5.1, OR7E94P, CELA2A, ZBTB8A, SPACA9, ZNF121, RAD51D, DIRAS2, CYP27C1, PAAF1, HSP90B2P, LRAT, UQCRHL, AL354828.1, RP11-310N16.1, TMEM52B, SHOC2, NPAP1P3, ZNF141, SLC16A7, TSSC2, WAPL, ZBTB3,
SENP2, METTL2B, ABHD18, PEX26, CPSF2, SRFBP1, RPL7P7, ICE2, PRR19, SLCO1A2, ZNF556, ORC6, LIN28A, ZNF321P, CCNL2P1, RP11-730A19.5, HMGB1P21, H1-4, AC002543.2, EFCAB5, CTC-539A10.7, ZNF557, SLC19A4P, CTD-2521M24.4, CTC-479C5.12,
ADAMTSL3, ZNF8, C2orf68, CNDP1, CMB9-22P13.1, CATSPERG, RP3-499B10.3, MS4A2, RP11-618N24.1, TMPRSS11BNL, RP5-1198O20.5, GPR82, TMEM192, SP4, KDM5A, RSPH9, TRIM72, IDO2, SPATA21, ZC3H8, FLJ42102, GUSBP5, ZNF585B, SEC14L6, CFAP299,
PIBF1, BNIP3P28, RPL12P15, HNRNPA1P54, RP11-486A14.1, ZNF493, ABT1P1, RPSAP36, TSPAN10, HTN3, ZNF253, UTP23, RP11-77H9.1, RPL39L, ICA1L, ETFBKMT, TMEM130, MGC2752, CCDC174, HNRNPA1P40, RP11-208P4.1, RNMT, NRDE2, RP11-209M4.1, NUDCD2

Transcription factor: ZNF492 (zinc finger protein 492)
